# adult nervous system

Organism: Drosophila melanogaster
Source: FlyBase phenotype annotations (phenotypic class, or the anatomical structure affected)
Further genes annotated only to more specific terms: 1311

Any nervous system of the adult.

Genes whose perturbation gives this phenotype (1):
- GLaz (Glial Lazarillo): GLaz<Δ2> PMID:16581513

Identifier: FBbt:00003559
Parent terms: is a nervous system; part of adult
Child terms with annotated genes: adult central nervous system (556); adult peripheral nervous system (917); adult neuron (635); adult leg nerve (1); adult glial cell (302)
